L-arginine transmembrane import into vacuole
Candida albicans SC5314, Gene Ontology annotations

The directed movement of L-arginine into the vacuole across the vacuolar membrane.

Identifier: GO:0090518
Synonyms: vacuolar arginine import
Parent terms: is a basic amino acid transmembrane import into vacuole; is a L-arginine transmembrane transport
Aspect: biological process
Evidence codes: IEA electronic annotation

Genes annotated directly (1):
- CAALFM_C604110WA (aspartate/glutamate transporter): acts upstream of or within, IEA
